Organism: Homo sapiens
Source: Harmonizome dataset HuBMAP ASCT+B Annotations
Set type: cell type
Association: gene-cell type associations from curated genetic association studies
Measurement: association by various assays and literature curation

Genes (10):
- CD52 (CD52 molecule)
- VCAN (versican)
- FCN1 (ficolin 1)
- S100A12 (S100 calcium binding protein A12)
- LYZ (lysozyme)
- S100A6 (S100 calcium binding protein A6)
- CTSS (cathepsin S)
- S100A4 (S100 calcium binding protein A4)
- S100A9 (S100 calcium binding protein A9)
- S100A8 (S100 calcium binding protein A8)

Set: Thoracic thymus_CT1_monocyte
Link: http://purl.obolibrary.org/obo/CL_0000576
